HLF
Homo sapiens, miEAA, NPInter mature

microRNAs (62):
- hsa-miR-616-3p
- hsa-miR-4276
- hsa-miR-545-3p
- hsa-miR-302a-3p
- hsa-miR-302c-3p
- hsa-miR-2116-3p
- hsa-miR-373-3p
- hsa-miR-520c-3p
- hsa-miR-15a-3p
- hsa-miR-20b-3p
- hsa-miR-520d-3p
- hsa-miR-592
- hsa-miR-105-3p
- hsa-miR-513b-5p
- hsa-miR-520a-3p
- hsa-miR-29c-3p
- hsa-miR-217-5p
- hsa-miR-302e
- hsa-miR-372-3p
- hsa-miR-2278
- hsa-miR-302d-3p
- hsa-miR-548p
- hsa-miR-302b-3p
- hsa-miR-27a-3p
- hsa-miR-18a-3p
- hsa-miR-559
- hsa-miR-20a-3p
- hsa-miR-4282
- hsa-miR-106b-3p
- hsa-miR-526b-3p
- hsa-miR-1976
- hsa-miR-3163
- hsa-miR-106a-3p
- hsa-miR-431-3p
- hsa-miR-29a-3p
- hsa-miR-190a-5p
- hsa-miR-570-3p
- hsa-miR-642a-5p
- hsa-miR-126-3p
- hsa-miR-516b-3p
- hsa-miR-1244
- hsa-miR-29b-2-5p
- hsa-miR-581
- hsa-miR-586
- hsa-miR-519d-3p
- hsa-miR-4312
- hsa-miR-548u
- hsa-miR-197-3p
- hsa-miR-18b-3p
- hsa-miR-433-3p
- hsa-miR-590-3p
- hsa-miR-17-3p
- hsa-miR-512-3p
- hsa-miR-216b-5p
- hsa-miR-520b-3p
- hsa-miR-516a-3p
- hsa-miR-377-3p
- hsa-miR-520e-3p
- hsa-miR-449c-3p
- hsa-miR-93-3p
- hsa-miR-3158-3p
- hsa-miR-223-3p
